microRNA set: GO0032564 datp binding
Species: Mus musculus
Database: miEAA, miRWalk GO mature

microRNAs (1):
mmu-miR-223-3p
